# sublingual gland primordium epithelium

Organism: Mus musculus
Source: Alliance of Genome Resources curated wild-type expression
Aspect: anatomical structure

Genes expressed here (6):
- Edar (ectodysplasin-A receptor): (TS22, RNA in situ) PMID:12972005; (TS21, RNA in situ) PMID:12972005
- Lama5 (laminin, alpha 5): (TS21, knock-in reporter) PMID:17601529
- Alcam (activated leukocyte cell adhesion molecule): (TS22, RNA in situ) PMID:12799069
- Axin2 (axin 2): (TS22, knock-in reporter) PMID:21806977
- Dsp (desmoplakin): (TS22, immunohistochemistry) PMID:8950514; (TS21, immunohistochemistry) PMID:8950514
- Foxi3 (forkhead box I3): (TS22, RNA in situ) PMID:23441037

Identifier: EMAPA:17753
Parent terms: is a salivary gland primordium epithelium; part of sublingual gland primordium
